oocytes lack nucleus WBPhenotype:0001956
Caenorhabditis elegans, WormEnrichr library RNAi Phenotypes WormBase 2018

Set type: genes associated with a phenotype

Genes (120):
- ani-2 (Anillin-like protein 2)
- aos-1 (SUMO-activating enzyme subunit aos-1)
- apb-1 (AP complex subunit beta)
- arf-1 (ADP-ribosylation factor 1-like 2)
- asb-1 (ATP synthase F(0) complex subunit B1, mitochondrial)
- atad-3 (ATPase family AAA domain-containing protein 3)
- atln-1 (GB1/RHD3-type G domain-containing protein)
- atp-1 (ATP synthase subunit alpha, mitochondrial)
- atp-3 (Oligomycin sensitivity conferral protein)
- atp-4 (ATP synthase-coupling factor 6, mitochondrial)
- C37C3.2 (Eukaryotic translation initiation factor 5)
- C47G2.3 (Mitochondrial import inner membrane translocase subunit tim-22)
- cap-1 (F-actin-capping protein subunit alpha)
- ccf-1 (CCR4-NOT transcription complex subunit 7)
- ccm-3 (Programmed cell death protein 10 homolog)
- cct-2 (T-complex protein 1 subunit beta)
- cct-4 (T-complex protein 1 subunit delta)
- cct-7 (T-complex protein 1 subunit eta)
- cct-8 (CCT-theta;T-complex protein 1 subunit theta)
- chc-1 (putative clathrin heavy chain 1)
- copd-1 (putative coatomer subunit delta)
- dlc-1 (Dynein light chain 1, cytoplasmic)
- dyn-1 (Dynamin)
- E03H4.8 (COPA/B second beta-propeller domain-containing protein)
- efr-3 (Protein EFR3 homolog)
- egl-45 (Eukaryotic translation initiation factor 3 subunit A)
- erfa-3 (GTP-eEF1A C-terminal domain-containing protein;Tr-type G domain-containing protein)
- erm-1 (Moesin/ezrin/radixin homolog 1)
- F01G10.9 (aECM cysteine-cradle domain-containing protein)
- F21D5.7 (Signal recognition particle 54 kDa protein)
- F49C12.12 (DUF1648 domain-containing protein;Ribonuclease kappa)
- F59C6.12 (UPF0598 protein F59C6.12)
- fars-1 (phenylalanine--tRNA ligase)
- hmgr-1 (3-hydroxy-3-methylglutaryl coenzyme A reductase)
- hmgs-1 (Hydroxymethylglutaryl-CoA synthase)
- hrpr-1 (RRM domain-containing protein)
- hsp-4 (Endoplasmic reticulum chaperone BiP homolog;Heat shock 70 kDa protein D)
- imb-3 (Importin N-terminal domain-containing protein)
- kars-1 (Lysine--tRNA ligase)
- kdp-1 (KASH (Klarsicht/ANC-1/Syne Homology) Domain Protein)
- kin-18 (Serine/threonine-protein kinase SULU)
- kin-19 (Casein kinase I isoform alpha)
- let-607 (CREB-H transcription factor homolog let-607)
- let-754 (Adenylate kinase)
- lin-3 (EGF-like domain-containing protein;Protein lin-3)
- lin-41 (Protein lin-41)
- lin-45 (Raf homolog serine/threonine-protein kinase)
- mdt-15 (Mediator of RNA polymerase II transcription subunit 15)
- mrps-10 (Small ribosomal subunit protein uS10m)
- mup-2 (Troponin T)
- ndub-10 (NADH dehydrogenase)
- noca-1 (Non-centrosomal microtubule array protein 1)
- nud-1 (Nuclear migration protein nudC)
- orai-1 (Protein orai)
- ostd-1 (Dolichyl-diphosphooligosaccharide--protein glycosyltransferase subunit 2)
- paa-1 (putative serine/threonine-protein phosphatase PP2A regulatory subunit)
- pars-1 (proline--tRNA ligase)
- pas-3 (Proteasome subunit alpha type-4)
- pas-5 (Proteasome subunit alpha type-5)
- pas-6 (Proteasome subunit alpha type-1)
- pat-10 (EF-hand domain-containing protein)
- pat-3 (Integrin beta pat-3)
- pat-4 (Integrin-linked protein kinase homolog pat-4)
- pbs-1 (Proteasome subunit beta)
- pbs-2 (Proteasome subunit beta)
- pbs-5 (Proteasome subunit pbs-5)
- pcf-11 (CID domain-containing protein;Polyadenylation and cleavage factor homolog 11)
- perm-5 (PERMeable eggshell)
- pes-8 (Patterned Expression Site)
- plc-1 (1-phosphatidylinositol 4,5-bisphosphate phosphodiesterase epsilon-1;Phosphoinositide phospholipase C)
- ppk-1 (PIPK domain-containing protein)
- ran-1 (GTP-binding nuclear protein ran-1)
- ran-2 (Ran GTPase-activating protein 2)
- rga-3 (Rho-GAP domain-containing protein)
- rpl-11.1 (Large ribosomal subunit protein uL5A)
- rpl-11.2 (Large ribosomal subunit protein uL5B)
- rpl-21 (Large ribosomal subunit protein eL21)
- rpl-24 (Large ribosomal subunit protein eL24)
- rpl-4 (Large ribosomal subunit protein uL4)
- rpn-1 (26S proteasome non-ATPase regulatory subunit 2)
- rpn-2 (26S proteasome non-ATPase regulatory subunit 1)
- rpn-3 (26S proteasome non-ATPase regulatory subunit 3)
- rpn-6.1 (putative 26S proteasome regulatory subunit rpn-6.1)
- rpn-7 (26S proteasome non-ATPase regulatory subunit 6)
- rps-2 (Small ribosomal subunit protein uS5)
- rps-24 (Small ribosomal subunit protein eS24)
- rpt-1 (26S proteasome regulatory subunit 7)
- rpt-3 (putative 26S proteasome regulatory subunit 6B)
- rpt-4 (putative 26S proteasome regulatory subunit 10B)
- rpt-5 (26S protease regulatory subunit 6A)
- sar-1 (Small COPII coat GTPase SAR1)
- sec-12 (WD_REPEATS_REGION domain-containing protein)
- sec-24.1 (Protein transport protein Sec24C)
- sec-61.A (Translocon Sec61/SecY plug domain-containing protein)
- spcs-2 (Signal peptidase complex subunit 2)
- spcs-3 (Signal peptidase complex subunit 3)
- T07A9.14 (Small ribosomal subunit protein eS24)
- tads-1 (Replication termination factor 2)
- tba-1 (Tubulin alpha chain)
- tba-2 (Tubulin alpha-2 chain)
- tba-4 (Tubulin alpha chain)
- tbg-1 (Tubulin gamma chain)
- timm-23 (Mitochondrial import inner membrane translocase subunit TIM23)
- tomm-40 (Mitochondrial import receptor subunit TOM40 homolog)
- ttr-14 (Transthyretin-like family protein)
- uba-1 (E1 ubiquitin-activating enzyme)
- ubq-1 (Ubiquitin-related)
- vha-1 (V-type proton ATPase 16 kDa proteolipid subunit c 1)
- vha-10 (putative V-type proton ATPase subunit G)
- vha-12 (V-type proton ATPase subunit B 1)
- vha-13 (V-type proton ATPase catalytic subunit A)
- vha-14 (V-type proton ATPase subunit D)
- vha-16 (V-type proton ATPase subunit)
- vha-19 (V-type proton ATPase subunit S1)
- vha-2 (V-type proton ATPase 16 kDa proteolipid subunit c 3)
- vha-4 (V-type proton ATPase 21 kDa proteolipid subunit c'')
- vha-8 (V-type proton ATPase subunit E)
- wee-1.3 (Membrane-associated tyrosine- and threonine-specific cdc2-inhibitory kinase wee-1.3)
- Y57E12AL.6 (uncharacterized protein)
- ykt-6 (synaptobrevin family protein)
